Organism: Homo sapiens
Source: miEAA, miRPathDB GO Cellular component mature

microRNAs (1):
hsa-miR-6809-5p

microRNA set: cortical microtubule cytoskeleton
